Organism: Homo sapiens
Source: Enrichr library CORUM
Set type: subunits of a protein complex or assembly
Resource: http://mips.helmholtz-muenchen.de/genre/proj/corum/

Genes (10):
- ERCC3 (ERCC excision repair 3, TFIIH core complex helicase subunit)
- GTF2H5 (general transcription factor IIH subunit 5)
- MNAT1 (MNAT1 component of CDK activating kinase)
- GTF2H4 (general transcription factor IIH subunit 4)
- GTF2H1 (general transcription factor IIH subunit 1)
- GTF2H2B (general transcription factor IIH subunit 2B (pseudogene))
- GTF2H3 (general transcription factor IIH subunit 3)
- ERCC2 (ERCC excision repair 2, TFIIH core complex helicase subunit)
- CDK7 (cyclin dependent kinase 7)
- CCNH (cyclin H)

Gene set: TFIIH transcription factor complex (human)
